Transcription factor: SIX1 (SIX homeobox 1)
Species: Homo sapiens
Database: ChEA3 tissue library, lymphatic
Content: genes co-expressed with the factor in samples of this tissue

Co-expressed genes (300):
BCL2L1, GMNC, TRIM29, SIX4, SIX2, MCIDAS, KRT19, HOXB9, GJB5, IGFL1P1, SCEL, BPIFA1, PLEK2, GJB3, SCGB1A1, RAB25, MAP7D2, SERPINB4, SH3RF2, KRT4, SERPINB3, FOXR1, SERPINB5, LYPD2, CEACAM6,
FTH1P5, CEACAM7, LYZL1, TSPAN1, ERBB2, CEACAM5, MUC4, AQP5, SLPI, FAT2, CIMIP1, PLEKHS1, CAPN13, GRB7, BASP1P1, PI3, S100A2, WFDC2, GPRC5A, RP11-191A15.1, LCN2, LAMB3, APOL1, KLHDC7B, MYO5B,
PLA2G3, NUS1P2, CXCL17, PGAP3, MIEN1, PPP1R1B, HM13, HS6ST3, AC006262.11, STRA6, TMPRSS4, PDZK1IP1, ATP2C1, CPA6, SLC6A14, AC098592.7, PGLYRP4, SMIM22, UPK2, PROM1, MUC16, DNM1P34, GCNT3, EPS8L1, ZNF750,
CYP2S1, FTH1, SALL4P7, SLC44A4, GPR20, MUC20, CLDN10, AGR3, FGFR2, RP3-389A20.5, CMYA5, ATP6V0A4, RCC2P6, IFIT3, ABCA12, AOC1, PCDHA11, KCTD14, CTB-95D12.1, LYPD3, KRT23, A2ML1, PIGR, VTCN1, SERTAD4,
ARHGAP32, SERPINB11, KRT12, HOXA11, SLC9A1, CTD-2571E19.3, RP11-312A15.1, DLX3, MALL, INA, CDH12, S100A14, MUC1, ST6GALNAC1, COL11A2, HAPLN1, RAPGEFL1, NRSN2, PIK3R3, PCDHAC2, IFNE, PERP, KLF5, C19orf33, PCDHAC1,
RSPO4, IFI27, LRP2, IFNWP19, IFIT1, CCDC70, LAMA5, PLS1, MISP, RP11-306K13.1, HMGA1, CALB1, HDAC1P2, GAPDH, QSOX1, LMNB2, SHROOM2, NAT14, ALDH3B2, RP11-424M22.1, OAS1, RAI1, SH2D4A, CDH2, FGFBP1,
CDKN2B, REM1, GCNT1P3, PAK6, RP11-48O20.5, PRR15, PCDHB8, HOXB6, PTPRU, CRHR1, KCNS1, CAPN5, TLCD3A, CTAGE3P, PEG10, STARD3, ABCA13, CCNO, LGALS3BP, RP11-303G3.9, NHSL3, PFN2, UCHL1, SLC66A1LP, HRH1,
GPR156, C1orf226, NXPH4, NHS, ADORA2B, RP5-926E3.1, STK35, NLRP2, PPME1, SERPINE1, PUM1, MSLN, EPCAM, CLIC6, NCCRP1, PRSS22, NPTX1, SMARCA4, TFG, RP11-507K12.1, RIGI, AC135999.2, HOXB5, GGT6, HDAC1P1,
PNMA8A, TFAP2A, GNAS, FAM3B, OR11L1, NIBAN2, ALX1, SIM1, RP11-270L13.1, GPRIN1, CTD-3162L10.5, MEIOB, RP11-428P16.2, NEFH, EPN3, RPS3AP40, POPDC3, TRIM2, ISG15, KRT8P9, DAGLA, CCN2, SULT2B1, ZNF560, LRRIQ1,
RARRES1, ITGA3, DDR1, PROM2, NAV2, WNT7B, ATP2A2, FADS1, SLITRK6, AC069513.1, JPH1, KRT80, RP11-129G17.2, CDH3, FER1L6, TAF7L, FBN2, PTPRF, C6orf132, C6orf118, SPATS2L, USP18, IRX5, B3GNT3, CP,
SERBP1, TMEM158, IGF2BP3, MYOF, FGF5, APOL2, XDH, NMB, TEAD1, PML, RP11-501C14.7, TMEM184B, ADGRF1, AC234582.2, ALCAM, ECE1, ELF3, MEIS3P2, KLK5, ZNRF3, RP11-79P5.3, WLS, SPINT1, XXBAC-BPG32J3.22, CDH26,
PCDH1, TUSC3, RAD17P1, PCDH20, CDC50B, MTND6P3, BNC1, SLC7A1, GMPS, GPR39, ERMP1, RP11-49I11.2, HMGA2, SLC5A1, ZNF185, RP11-431K24.2, STOX1, LDLR, EYA2, IGF2BP1, GPX8, KLK8, PCDHGC4, AC009299.5, RP11-719K4.3
